# autosomal recessive spinocerebellar ataxia 4

Organism: Homo sapiens
Source: Alliance of Genome Resources disease annotations
Evidence codes: IAGP association of genotype and phenotype; IEA electronic annotation

An autosomal recessive cerebellar ataxia characterized by ataxic gait with spasticity, hyperreflexia of the lower limbs, and mitochondrial defects that has material basis in homozygous or compound heterozygous mutation in the VPS13D gene on chromosome 1p36.22-p36.21.

Associated genes (3):
- VPS13A (vacuolar protein sorting 13 homolog A): implicated via orthology, IEA based on VPS13 (Sce)
- VPS13C (vacuolar protein sorting 13 homolog C): implicated via orthology, IEA based on VPS13 (Sce)
- VPS13D (vacuolar protein sorting 13 homolog D): implicated via orthology, IEA based on Vps13D (Dme) | implicated, IAGP

Identifier: DOID:0111611
Synonyms: autosomal recessive cerebellar ataxia-saccadic intrusion syndrome; SCA24; SCAR4; SCASI; spinocerebellar ataxia 24; spinocerebellar ataxia with saccadic intrusions
Parent terms: is a autosomal recessive cerebellar ataxia
